Disease: hypertrophic cardiomyopathy 7
Species: Homo sapiens
Database: Rat Genome Database disease ontology annotations
Description: A familial hypertrophic cardiomyopathy that has material basis in heterozygous mutation in the TNNI3 gene on chromosome 19q13.4.
Identifier: DOID:0110313
Synonyms: CMH7; familial hypertrophic cardiomyopathy 7
Parent terms: is a familial hypertrophic cardiomyopathy
Evidence codes: IAGP association of genotype and phenotype; ISS sequence or structural similarity

Genes annotated directly (4):
- TNNI3 (troponin I3, cardiac type): IAGP from ClinVar; IAGP from OMIM; IAGP from ClinVar PMID:10731705; 12 more
- FHOD3 (formin homology 2 domain containing 3): IAGP from ClinVar PMID:25741868
- TNNT2 (troponin T2, cardiac type): IAGP from ClinVar PMID:17576681
- TSC2 (TSC complex subunit 2): IAGP from ClinVar PMID:25741868
